# PREB (prolactin regulatory element binding)

Organism: Homo sapiens
Source: ChEA3 tissue library, all tissues
Content: genes co-expressed with the factor in samples of this tissue

Co-expressed genes (300):
BOP1, ABHD17AP1, ACY3, MTHFD1L, ERO1A, PLGRKT, BCL7B, ATP6V1E2, NCAPH2, TUBGCP3, RTCB, ASIC4, SMIM2, MAGEA12, MTO1, ZNF707, SPATA7, KRT18P26, GNGT2, FOXA3, SLC41A3, SLU7, GABRA5, RETSAT, GPN2,
AC090505.5, KRT18P3, GPT, P4HB, CXADRP1, GDF2, ZNF768, KRT18P68, SYTL4, OIP5, RP11-109P14.8, FICD, SLC29A2, AZIN2, RP11-379K17.5, RGR, CCDC22, OTULINL, FAM184A, FNDC11, CBS, PSMD3, KRT8P45, RP11-39E3.4, SNAI2,
GALNT14, JADE2, KRT18P14, KRT18P38, HMGN2P6, DLX4, MAGEA1, KRT18P23, FEN1P1, KCNS3, PKMP2, LRRC14, ATG13, KRT18P1, TMED3, TOMM34, FAM181A, APBB3, RP11-927P21.9, UCN2, CMAHP, TAFAZZIN, KRT18P35, KRT18P10, HNRNPA1P19,
RP11-195F19.29, ZNF35, PRR35, AMPD2, DEPTOR, NRBF2P4, ZSCAN20, PPARG, KRT17P1, RP11-963H1.1, KCNIP3, PSMD8P1, KRT18P11, PLD2, RP1-179P9.3, RP11-9L18.2, CXXC1, GBA2, RIOX1, POGLUT2, HAUS6, ABHD17AP3, RP11-761B3.1, HSPD1P8, C11orf71,
PABPC1L2A, HNRNPA1P18, SCARB2, HINT1P1, NRBF2P3, PUS7, HNRNPCP7, AHCYP2, IPO7P2, KRT18, SLC25A10, LLNLR-285B5.1, EIF5P1, OR51Q1, CTAGE14P, RBM19, CCT5P1, SLBP, IPO13, RP11-114H24.4, ASB9, RP11-728K20.1, PPP1R26P4, MAP3K3, TMEM187,
ARL4AP1, RP11-142L4.3, GALE, PRELID1, AFG2B, NRBF2P5, NT5C, LY6K, KEAP1, CTD-2290P7.1, AFG1L, PRMT2IP, SELENBP1, RP11-92C4.4, GTF3C5, IPO4, ZNF416, SNF8, HMBS, HAUS6P3, DNAAF5, TMCO6, TMEM248, ABHD17AP4, CTU1,
ZPBP, RP4-764D2.1, ABCD1, RBCK1, RP11-927P21.8, PPP5C, RP11-676M6.1, SUCLG2P2, SSNA1, IL17RB, KRT18P16, HINT1P2, RP3-406A7.1, SLC16A5, HMGB1P37, EIF4A2P1, DTNB, PRMT7, EOLA2, ROM1, TEDC1, CLMB, NRBF2, GHSR, SPSB1,
FPGS, HNRNPCP2, HMGN4, MRPL28, ZMAT5, CEP72, RP11-567G24.1, RAB39B, TRAPPC14, GDAP1L1, SLC46A1, ZBED1, AC243587.1, HMGN2P5, TMUB1, TUBG2, RP11-1109M24.14, GNG7, FRS3, THOC3, NME2P1, RP11-156P1.2, FAM50B, DTD2, CYC1,
DNAAF2, IFRD2, HLA-U, SOX15, SLC25A11, UBBP3, THEM6, MBD3, TOMM20P4, NDUFB11, SLC34A1, STK33P1, RWDD4P1, MCM5, AURKAIP1, MRPL12, TWF2, RRP1, RP11-396M11.1, NCLN, RANP1, SF3A3P1, FANCA, GALM, RP11-423H2.1,
RPL12P19, BRF2, AC008694.2, UOX, MRPS34, RIOX2, RNF126, AC104651.2, CTD-2161E19.1, LRRC59, PPP2R5D, CNOT3, SMAGP, TAPBPL, ATP8A2P2, RP4-738P11.3, FAM174C, TUFM, VASH1, REEP6, STMN4, PRSS22, ARAF, RP11-265B8.5, MAGEA8,
GPS1, SRM, KRT18P36, AC016734.2, CDC37, KRT18P12, SLC7A1, VANGL1, JTB, TPD52L2, ADRM1, SNRPB, ZNF101, ETHE1, RAB35, RP11-667F9.1, CYP2D7, VGLL1, XRCC6P5, ZDHHC4, AKR7A2, RP11-388B24.4, SH2B1, NXF2B, AP1M2,
MAGEA2B, ISOC2, CLN6, URGCP, DDX56, TRIM28, CANT1, COX5BP1, HSPBP1, PSTPIP1, PRTFDC1, POLD2, PIGG, GTF2H4, MLXIPL, PCYT2, PRPF19, SMPD4, DDX54, NPM1P31, RAB5C, GAPDHP55, NELFB, SURF4, PPIH
